# positive regulation of programmed cell death

Organism: Dictyostelium discoideum
Source: Gene Ontology annotations
Aspect: biological process
Evidence codes: IBA biological aspect of ancestor

Any process that activates or increases the frequency, rate or extent of programmed cell death, cell death resulting from activation of endogenous cellular processes.

Genes annotated directly (1):
- DDB_G0281291 (hypothetical protein): involved in, IBA

Further genes annotated to more specific terms (1):
- tmem164 (TMEM164 family protein)

Identifier: GO:0043068
Synonyms: up regulation of programmed cell death; up-regulation of programmed cell death; upregulation of programmed cell death
Parent terms: is a regulation of programmed cell death; is a positive regulation of cellular process
Regulates: positively regulates programmed cell death
Child terms with annotated genes: positive regulation of ferroptosis (1)
